Transcription factor: Zic2 (zinc finger protein of the cerebellum 2)
Species: Mus musculus
Database: TFLink, small-scale evidence

Targets (5):
- Afp (alpha fetoprotein): chromatin immunoprecipitation assay, inferred by curator [GTRD, TRRUST]; PMID 16765502, 29087512, 27924024
- Epha4 (Eph receptor A4): inferred by curator [TRRUST]; PMID 29087512, 24360543
- Myf5 (myogenic factor 5): inferred by curator [TRRUST]; PMID 29087512, 21211521
- Robo3 (roundabout guidance receptor 3): inferred by curator [TRRUST]; PMID 29087512, 24360543
- Slc6a4 (solute carrier family 6 (neurotransmitter transporter, serotonin), member 4): chromatin immunoprecipitation assay, inferred by curator [GTRD, TRRUST]; PMID 27924024, 29087512, 20676059
